Disease: infantile onset multisystem autoimmune disease 2
Species: Xenopus laevis
Database: Alliance of Genome Resources disease annotations
Description: An infantile onset multisystem autoimmune disease that has material basis in compound heterozygous mutation in the ZAP70 gene on chromosome 2q12.
Identifier: DOID:0061161
Synonyms: ADMIO2
Parent terms: is a autosomal recessive disease; is a infantile onset multisystem autoimmune disease
Evidence codes: IEA electronic annotation

Associated genes (2):
- zap70.L (zeta chain of T cell receptor associated protein kinase 70 L homeolog): implicated via orthology, IEA based on ZAP70 (Hsa)
- zap70.S (zeta chain of T cell receptor associated protein kinase 70 S homeolog): implicated via orthology, IEA based on ZAP70 (Hsa)
